Organism: Homo sapiens
Source: Harmonizome dataset KEA Substrates of Kinases
Set type: kinase
Association: substrate-kinase associations from low-throughput or high-throughput phosphoproteomics data
Measurement: association by data aggregation

Genes (3):
- LCK (LCK proto-oncogene, Src family tyrosine kinase)
- SRC (SRC proto-oncogene, non-receptor tyrosine kinase)
- ZAP70 (zeta chain of T cell receptor associated protein kinase 70)

Gene list: PTPN22
protein tyrosine phosphatase, non-receptor type 22 (lymphoid). This gene encodes of member of the non-receptor class 4 subfamily of the protein-tyrosine phosphatase family. The encoded protein is a lymphoid-specific intracellular phosphatase that associates with the molecular adapter protein CBL and may be involved in regulating CBL function in the T-cell receptor signaling pathway. Mutations in this gene may be associated with a range of autoimmune disorders including Type 1 Diabetes, rheumatoid arthritis, systemic lupus erythematosus and Graves' disease. Alternatively spliced transcript variants encoding distinct isoforms have been described. [provided by RefSeq, Mar 2009] (NCBI Entrez Gene Database, 26191)
Link: http://www.ncbi.nlm.nih.gov/gene/26191
